# RAG2 (recombination activating 2) (part 4 of 4)

Organism: Homo sapiens
Source: TFLink, small- and large-scale evidence

Targets, continued:
PSMD1, ITPK1, ZBTB14, CBFB, DMAC2, MAFG, LIPE, AP1S2, CAPRIN1, ZC3H12A, SNRNP27, ISM1, FBXO34, GSK3B, FLYWCH1, HIVEP2, PIAS2, DNAAF3, DNAJC30, NCOA1, DENND2D, TICAM1, LMTK2, POU2AF1, NOS3,
CTSC, TMUB1, FMC1, SIT1, ARK2N, APTX, GLCE, EIF4G1, MRC2, PRMT3, GRAMD1C, EIF4G2, TCEAL4, RNF5, CCDC174, CEP83, PSTPIP1, AASDH, USP11, PARL, FBXL6, PRRT4, PTDSS1, UTP25, SLC7A11,
ZNF468, PIGN, KIF18A, HOXA13, THTPA, CCRL2, CDT1, HLA-B, PUS3, PIPOX, PPP2R3B, UBE2G1, ZNF830, USP25, ID2, MKRN2, CRY1, GOSR1, TTC3, GAD1, FURIN, PSPH, SHLD2, ARL17A, ZNF382,
HOATZ, MAP7D3, CST7, ATP5MF, MATCAP2, LPGAT1, NRN1, ALS2, CCT6A, UBE2V2, CRACDL, STAC, C5orf52, HOXB2, ASRGL1, PCDHGB2, METAP2, RSPRY1, ZBTB6, TRIM59, ANKRD50, SLC2A4, BBS5, SLC66A1, TSNAX,
RNF144B, BORCS7-ASMT, RNF6, IL2RG, ATP5F1E, FBXL15, TK2, PCSK5, PXMP2, ARRB1, ZBTB9, DST, RDH10, PPM1H, IMPA1, ANKRD33B, GABPB1, SNX3, PHLDA1, DNM3, ARMCX1, TRABD2B, DHX58, ATG9A, DUSP1,
ENAH, PGPEP1, ARMH4, ABL2, ZNF397, ZNF821, ZNF813, ARHGAP10, MLF1, SLC71A3P, KCTD10, PPP2R5E, LY75, PPHLN1, CFL2, RNF19B, F2RL1, RPP14, USP45, ZNF557, NDST1, ACVR1B, MCUB, CFAP251, TP53I3,
TRIO, INHA, ITSN1, IFTAP, SLAMF1, RANBP9, RNF185, SLC27A4, SCAND1, CAMTA1, ZNRF1, NDRG3, TNFRSF10D, MARK2, COPA, TNFAIP1, CUTC, MSRB2, EPG5, CNKSR2, OFD1, POLN, TGFBR3, MTMR7, GCC1,
MGMT, KCNJ10, CAPN15, SIRT3, EIF4G3, HAT1, ITM2C, ZNF74, MZF1, TSSK6, CNIH3, GATA3, NHP2, TRAV29DV5, UTS2B, SYNJ2BP-COX16, SRSF8, TOMM20L, ZNF670-ZNF695, FDPS, GFOD1, HSD17B1, ORMDL2, ZNF488, NEK1,
COX7C, SPAG4, TUSC2, NUDT10, SWSAP1, MLH1, GNG4, INO80, TMEM245, SYNGR2, SPON1, EMC9, GAS1, B4GALT6, BTF3, GPR137C, SIK2, ERCC4, FBXO8, TMEM11, CENPC, HIRIP3, ABCA5, F5, CASTOR2,
EME1, BTBD6, FAAH, SIPA1L3, C1QTNF5, RBM4B, FBXO2, RIC3, H2BC13, DYNLT1, CCDC146, TRBV5-1, SNRPD3, HIC1, SLC25A10, ACTMAP, ADCY4, LDAH, HDLBP, BLTP1, PPP6R3, WHRN, S100A2, TMEM123, PHF8,
VCF2, ARSG, ACTN4, GABRR1, MAP3K4, LTAP1, SMAD1, PFKP, FBXL9P, CORO1C, SCD, REX1BD, VAMP5, ZC3HAV1, HIP1, SYNJ2BP, HNRNPC, MSH6, FBXL13, ARMC12, RPS10-NUDT3, SUPV3L1, SLC8B1, DYNLRB2, THG1L,
SAMD4B, ZNF37A, APOL3, MIA2, CLN3, DDI2, CTCF, THAP2, KIF7, TTC9B, BMPR1A, PTPDC1, DKK1, PGGHG, TC2N, PDE10A, ZNF398, ZBED6, SH3RF3, TAF9B, ATXN7L3B, MCEE, NAP1L4, CENPL, NELFB,
PURA, IRAK1BP1, ONECUT1, ABHD18, EIF4ENIF1, MCMBP, FBXO48, SCMH1, GPR160, MIS12, TNK2, RPL7, ZNF26, TMX2, SLC2A11, FGGY, ZNF525, SLC39A7, CCNE2, KIF4A, NR4A2, LRWD1, BLOC1S5, NCAPG2, SENP3,
SPOCK2, RUFY2, TRAF2, UXS1, CCDC110, SLC5A2, NOS1AP, SPDYA, DCTN1, DYNC1LI2, TCAF2, SH3RF1, CLEC2L, ARSJ, CERK, HYPK, DDX3X, PLXNB3, CCDC78, AREL1, CDC14A, TFIP11, SNIP1, PIK3CA, SMAP2,
ZBTB5, RHBDD3, RNF24, SPSB1, RTF2, CSNK1E, BSDC1, ANKRD37, PLCD3, BBS2, ADCK2, SNX20, LDLRAP1, C1orf105, PTER, PLCG2, DCAF1, ZNF274, CLDN10, NKPD1, UBTD1, SAMD9, ATP13A4, CEBPE, ARFGEF1,
COL11A2, PLIN3, ZSCAN22, MYCL, ANO9, DEPDC4, FARSA, ABRAXAS2, DCXR, APPL1, FAM204A, EIPR1, FBXL3, TREML2, SLFN11, OPA1, ATG3, KTI12, GEMIN2, RICTOR, PRR4, TERF1, IER5L, UBAC2, CAPZA2,
APH1B, TIMM17B, GASK1A, MBTD1, CDK13, SCN7A, MOSPD3, TMED8, CTTN, ZNF529, SEC24A, ZNF747, MUC12, CRYBG3, MAGI3, NENF, SLTM, PLEKHG5, TUBB4B, BCKDK, MRPL28, EEF2KMT, LAMP1, XBP1, EIF3L,
PWWP2B, CATSPERG, PRPF8, CTHRC1, QTRT2, DRAP1, ZNF790, FCF1, IGDCC4, KLHL9, CTU1, GPR63, GARNL3, ASIC1, TRIM38, RGS3, HSPE1-MOB4, WAC, DISC1, SEC13, PRPS2, CITED4, RAPGEFL1, TCIRG1, INO80B-WBP1,
TXNRD3, EXTL3, NABP1, SMIM7, OS9, TMEM44, MYO7B, ZC3H15, RHNO1, ARRDC2, GALK1, SPPL3, GPR27, ARL10, ITPRID2, ARHGEF33, RPL17-C18orf32, GPR155, PHKA2, CAMTA2, ADSS1, MAPKAPK3, HSP90AA1, MTMR8, TMEM106C,
SYT11, POLR2M, XKR6, HEATR1, MZB1, EP300, ATG5, PPP4C, ACYP1, MATK, SOD1, PSEN1, BCKDHA, PKD2L2, MYO7A, ARHGEF16, OR10T2, ALKBH4, CASP4, TXN, CLIP3, FAM53C, RUBCNL, YAP1, ELAC2,
FDXR, HPF1, MANF, RASL10B, MGST2, HRAS, C1QTNF6, PPP2R1B, SETD7, AP1G2, GALNT1, UBE2Q1, FOXJ1, TSPYL4, HPS4, LRP12, SDE2, BMPR2, ERMARD, TMCC3, GPR137, NAA10, BMS1, POLR3B, THUMPD1,
GPC3, RAPGEF5, CACFD1, TMOD3, DAB1, EFTUD2, DDOST, GNAL, CARMIL1, MTUS1, NFATC3, ACTRT3, MRPL14, PXT1, SNX19, C2orf76, NMT2, NPDC1, RASA2, KDM4A, OSBPL10, CRYGN, MTF2, CDC14B, PALS2,
LZTS2, DHX36, ZNF746, ZNF225, MAP3K20, JDP2, EPS15, PSMB10, CPLX1, KLHL8, MELTF, TSFM, PTHLH, PPP6R1, ZNF506, GALNT18, GFM1, ARID5A, LRGUK, SLC30A7, CARD19, POGLUT1, NLK, VRTN, STUB1,
RIPK1, PIGQ, LRPPRC, ATG2B, MYL12B, RPL35A, RHEX, STXBP5L, GPATCH4, DUSP5, CTTNBP2NL, BRD9, SPAG1, PSMC1, TIMM8B, ACSM6, MTX1, EXOSC3, TMED10, LSM7, SRPRA, HINFP, SLX4IP, ALDH3A2, RAB35,
ARID4B, KLLN, CHTF8, CAPRIN2, CCDC28A, EPN2, NIPAL2, METTL23, WDR70, IL23A, TRIM6-TRIM34, VAMP2, VCAN, FAM131C, MBD4, FCGRT, ERBB2, APOL2, VPS26C, MLNR, TBC1D32, FANCI, PREP, BRD10, GPAT4,
TRIP6, FASTK, DNAI4, CLYBL, SIGMAR1, FARS2, TTL, NXT2, UFM1, C5orf15, SDHC, PDK3, GPR173, BTN2A2, ZC3H12C, MESD, RNF7, CKS1B, RPUSD3, PRKACB, NQO1, MPHOSPH9, CHCHD10, WWP1, RUSC1,
PPIL1, FAM124A, PON3, SPACA6, FADS2, CENPU, CEP112, EIF3E, CALCOCO2, FBP1, CCDC92, NOP56, REV1, RIC1, DPYSL2, SUSD1, USP18, CHURC1-FNTB, PAQR5, REEP6, NUP62CL, PIK3R3, SERPINH1, MTHFS, UQCR11,
TAP2, DCUN1D3, SELL, GYS1, INPP4B, ZNF837, TTLL3, PPP1CB, NKD2, EIF4B, MIGA2, TECPR1, ATP8B3, IFI6, THAP12, BST1, RDH13, TK1, PBX4, MED9, TMEM240, DYRK1B, SLC25A13, TAPBPL, POLM,
PAPOLA, FRZB, GZF1, ANKS1A, MIIP, SEC23B, FLVCR2, MTRFR, GTF2H1, RBM19, SLC39A6, CCNB3, NRM, YWHAH, NCOR1, TRIL, EIF4EBP3, DGCR8, ORAI2, HMOX2, XRCC5, MAPK3, ZNF710, NDUFV3, PARP2,
ZNF625-ZNF20, MISFA, ATP9B, USP44, NPFFR1, RYK, NDUFB10, VGF, AMN1, TP53I11, PLCD1, SH3GLB1, PKN2, PTCH1, RTN4IP1, GSKIP, ZNF805, PSMC5, TRPC3, PCBP4, TRPM2, ZNF610, EDEM3, EXO1, SDHAF3,
PEA15, NXN, PPP2R5B, NDUFA2, ACER3, SUSD6, RBMS3, TRIM68, NMB, CTSS, DSCC1, WDPCP, NIPAL1, FAM229B, EHD3, SRGAP3, RACGAP1, SLC4A2, MTIF2, MYOM1, IGBP1, TMEM128, PRDM10, PDZD11, ETFBKMT,
IRF1, AOPEP, CARMIL2, SMAD4, CCDC159, HERC4, TMEM201, BRF1, TUBA1C, APEH, ENO3, TRIM41, TSPYL2, TUBB3, COX7A2L, VPS11, LRRC34, QRSL1, DBN1, IRF2, NPL, DTWD1, TTC22, UBR1, PAH,
SPECC1, LPAR5, FASTKD2, PHPT1, JAZF1, ATP13A3, SUMF1, SLC43A2, ENHO, FBXL16, MRPL39, CLUH, SLC6A20, HDHD5, ENOSF1, NR3C1, DTWD2, ATAD1, SNRNP25, B2M, CENPA, CACTIN, CLDN4, MED23, PAK1,
ATP11B, BRD3, SPAG6, TBKBP1, AGO3, SRP19, DYDC2, CD81, SMG9, FGFR1, YES1, ATG7, CDK11A, TRBV6-5, CPSF2, NFKBIL1, WDR20, PUSL1, TAOK2, OLFML2A, CYB5A, SEC23IP, ITGB8, PPOX, EXD3,
SNX1, CDKN2D, CAND1, AGPAT4, ZNF514, QPCTL, MAPK8IP2, ACTL6A, ZNF616, ANXA3, SLC22A23, VANGL1, ALMS1, GAL3ST4, ACTB, MARK4, RALBP1, ANKRD12, C15orf40, TFR2, P4HTM, ZNF470, HIKESHI, FRAS1, LRR1,
UBXN11, SDAD1, CEACAM7, SLC35D4, SDF2L1, MARCHF4, PNPLA2, MTNAP1, RECQL, TCEA2, ZCCHC24, ZNF652, TBC1D8, PPID, TRIM32, ZBTB20, ASCC3, ZNF35, SELENOI, NOM1, DDX51, PARP8, RPS18, DIS3, VMA22,
ARPC5L, ACAD11, TIGD6, IER5, AGBL2, RNMT, NPHP4, GNPTAB, C11orf96, TTI1, SMG7, HTT, IL15, BSCL2, NME9, ZNF655, CPT2, ADAM11, HNRNPM, GALNT2, TBC1D22B, ANKRD13B, DDR1, AKTIP, KLHL36,
ANGPTL6, UCP2, FBXL20, SMIM12, ZNF438, RIOX1, PCMTD1, ZNF792, ZNF600, CD2AP, RNPEP, SCRN1, TOMM22, ZNF480, PLAGL1, DNAI7, TMEM63B, ST3GAL2, NIPA1, PON1, BCL2, GRPEL1, ABHD10, ADAMTSL5, CDC26,
CNTROB, ARL11, LRRC8D, SPATA33, CTC1, MRPL2, ASB1, EIF2S3, SEZ6, HLA-DMA, TSPAN12, RPS6KA6, SELENOS, TTLL1, SAP30L, RAPGEF1, NOTCH2NLA, KTN1, NF1, DNAAF19, CTNNA1, E2F2, HSPA1B, FGFRL1, BAG6,
ALG11, ZNF670, BORCS7, CCDC191, PITPNM2, CAMSAP2, TUSC3, PRPSAP1, CCNY, PIP5KL1, FADS1, ZNF92, MYOM2, SRBD1, PRKRA, MTRES1, ZNF419, CBLB, RAB5B, ZNF202, RBM3, UNC119, ODAD3, RCC1, CELF1,
STK10, ZNF30, IAH1, ISG15, RPS6, DNAJB6, KHDRBS1, PEX6, TMEM117, KRT10-AS1, SMARCA4, LARP4B, CFAP92, RAD52, RELL1, PSMB9, SLC38A2, PARP4, GAMT, ESCO1, SIRAL2, HABP4, ITGAE, SHLD1, TELO2,
ZNF763, FNBP4, TTYH1, ZBP1, C1orf21, XKRX, NPEPL1, HMGN2, BRCA2, PAXIP1, EPC2, TAGAP, B3GNT8, RGS5, FKBP15, XRN2, RAD23B, MT1G, OTULINL, SLC67A1, IFNGR1, HMGN5, BAIAP2L1, NGFR, TIGAR,
SNAPC3, LRRC14, TRAV6, TEX9, PHF2, CREBZF, BTG2, SUMO1, BTK, HECTD4, C8orf76, CCS, MRPL51, CCDC136, LIMS1, SULT1A1, POLR1G, DIXDC1, CSGALNACT1, ANKRD24, SCHIP1, COG7, RHOH, TENT2, SGSH,
RUMY1, DUSP28, FIBP, ZNF239, SH2B1, PPP1R16B, HNRNPD, AP4M1, CERT1, ARFGAP2, CUL1, ST6GALNAC6, GBGT1, INTS9, FNDC1, PITX3, EXOC7, SPTLC1, MRM2, KMT2B, HASPIN, IK, FAM13B, ACBD7, LEO1,
PMEL, SLC35H1, NSL1, HPX, CCDC102B, TRPV3, DPP3, MICB, MPZ, SVOPL, GPM6B, APRT, ERAP1, SGO1, SLC41A3, CEP57L1, CASS4, SEPTIN4, CYBA, MRPL49, ORC1, KLF10, RIMKLB, LAYN, HEY1,
NDRG2, KCNA5, ARL1, CARHSP1, FANCB, ARHGEF26, KCTD8, DIRAS2, MRPS11, TBL1XR1, SZT2, EDEM1, MICOS10-NBL1, HNRNPA2B1, POLE, FBXO9, PNPLA4, JAML, TXN2, ULBP1, SLC39A3, CEBPG, PHKG2, GPRC5B, H2BC21,
FBXW7, SLC35A5, DECR2, SQOR, ZNF19, TRBV2, FSIP1, C22orf23, KPNA6, MRPS14, H2AC11, XPNPEP1, R3HDM4, ENDOU, UMAD1, IFT70B, EIF5B, SLC71A1, GSPT1, OTUD7B, PAM16, XPR1, ADGRV1, RANBP17, RRP9,
CR1, AP3M2, UTP3, DHRS4L2, PUM1, CBX3, CCDC51, RHOA, NEO1, KCNQ3, REPS2, CDK2, BRSK2, HNRNPA1, TOR3A, FAM193A, PLEKHB2, SAXO1, ARAP1, UBE2B, SFT2D1, PRMT2, CENPS-CORT, YIPF1, TLCD3A,
PRR29, DHX38, HAVCR2, ACP1, LMF2, MYNN, CEND1, PPP2R3A, ZC3H18, C11orf71, SLC35B4, CHEK2, XPNPEP2, MNS1, ANGEL2, MED14, ITPRIP, RAG2, SRRT, TRAPPC9, TUBB4A, TMEM125, TMEM14C, TRAV17, NCOA4,
MFN2, NOL10, UBN2, FAM107B, ZNF627, MST1, LPIN2, PKP1, FKRP, UMODL1, ZNF304, SPATA20, CDH15, PABPC1, CCND2, ZKSCAN7, ZNF714, PROK2, PKIA, ARMH1, ICAM3, TSSK4, EFNB3, MCFD2, NDUFC2,
MAK16, MB21D2, NR4A1, ACTR5, SPRED2, ABHD8, CHORDC1, MARCHF8, SEMA4F, PIKFYVE, L3MBTL2, BUB1B, NBEAL1, ZDHHC21, DNAAF4, CHD6, CYLD, ERICH1, SYNJ2, PSRC1, SELENOM, CSNK2A1, UBXN2A, SLC7A1, CR2,
PRICKLE1, HDHD2, AAK1, GLS2, SPRY4, ZNF516, NLE1, DRC9, CANT1, SLC2A9, CLASP2, KAT2B, MARS2, UROD, WWOX, SEL1L, CASTOR1, FZD8, GPRASP2, RRAS2, MAPK1IP1L, ZNF621, STAT5B, CD46, ZMYM2,
PITPNA, EPHB6, CDK6, COX17, ZNF367, CSTF2, TUBA8, C7orf25, AKNA, ADGRL3, MAP3K21, FAM53B, TRAJ28, MAFK, PAFAH2, PICALM, RHOBTB3, BFSP2, XPNPEP3, STEAP1B, CFAP36, XPC, MIOS, PARD3B, TRGV8,
DHX8, PLEKHA6, ITGA7, PTRHD1, EEF2K, HAAO, MOAP1, ANKRD20A4P, PLGRKT, PCNT, MORN2, HVCN1, SESN1, DDA1, TMEM9B, AFF1, KAT8, HEXA, PCMT1, GLRX2, ERMN, AKT2, ZNF347, NCDN, MTMR3,
ZNF653, CAND2, ADGRE1, UEVLD, PRSS16, XRCC2, ANKRD54, ZKSCAN4, DLGAP5, TRUB2, SIDT1, MTG1, PIGG, ZER1, H2AC7, SH3BP1, TUBA1B, ZNF667, NEIL1, CHD9, THOC5, WIPF2, SPR, DMC1, LOXL1,
RNF126, PPP1R3D, KLF11, CHMP6, SETBP1, MRPS25, PRKN, TMEM205, CLINT1, MTA2, BOP1, CAPN14, RNF122, MYADM, INPP4A, ZBTB11, ZNF500, MPLKIP, EIF3B, PEX11B, TCF4, ZNF486, NAGA, NUDT1, SERP2,
RNF168, FANCL, ABCC5, CCDC163, SCCPDH, KHDRBS2, ZMIZ1, JADE2, SH3GL3, RCAN3, MYCBPAP, RFESD, RUNX3, ZNF69, CUEDC2, AKR7A2, MKI67, KAZALD1, GOLPH3L, ZNF527, CARS1, BAD, TRAPPC2B, TRIM65, AGPAT2,
CD3E, TMCC2, BCAS2, ZNF354B, MTERF4, ATP5F1C, CAPN12, SLC38A10, KRTCAP2, DNASE1, POLE2, CDC20, ARHGEF1, SNW1, PIH1D1, ABHD17B, CBX8, TFAP2A, COX6C, UIMC1, TIPRL, GAPVD1, ZFP1, CD3D, RTN4RL1,
GTF3C4, POMK, SPATA1, KCTD17, PMP22, MNT, UQCC2, ACCS, DNAJC10, HSD17B12, TRAJ33, CEP70, KXD1, NKAIN1, CTDP1, KIAA0825, FBXW9, SMARCA2, PRPH, FUNDC2, ZNF615, KIFBP, TWNK, NUP54, DHRS13,
H2AC14, SACS, AFG2A, ZNF460, PHC3, KPNA3, CNOT9, EEIG1, GAS2L1, VPS25, BLTP3B, PARN, JRKL, PLD5, CCDC47, OST4, SETD3, BLOC1S6, WDR35, ZNF181, YARS1, CXCL16, ZNF462, PIDD1, METTL5,
MPP3, AIG1, SFXN2, RAB3B, TCEAL9, LHX6, MYL12A, E2F8, DGKE, TIMM8A, GATB, TMEM185B, SEPTIN2, CRY2, DNAH6, KCTD5, LIN37, MED21, ARHGAP42, PHF20, OSTM1, GTPBP6, SNRNP70, FAR1, WNT10A,
TMEM248, KIZ, USF3, PAPSS2, SYNGR3, FUBP3, ZFX, TLR9, MBLAC1, TUBGCP2, SRSF3, EIF3M, APOL6, BACH2, C4orf33, MTCL1, DENND6B, NT5C2, PSMD6, HCLS1, RNASET2, RABL3, ATP6V0A1, NDUFS5, HDIP1,
TM9SF4, SFXN4, EDN1, SACK1F, GLUD1, ALG14, BECN1, CYREN, C18orf32, HMGCL, GRK6, PPM1A, PPP2R2A, CKLF, CLK4, NUP153, TGIF2-RAB5IF, UBE2O, POMT1, MEX3D, KMT5A, ZSCAN21, CCT6B, RHBDF2, DUSP8,
CARS2, ZNF579, FBXO10, COL14A1, CD27, RGL1, ZNG1C, TMEM45A, EGLN1, SCG3, CIB2, MCCC2, CPS1, MVB12A, FLT3LG, CTU2, CDK5, SLC37A2, ZNF717, NBEAL2, ABLIM1, CD164, KLC1, OTUD4, BST2,
PTGES, YIF1B, DENND4A, BRMS1L, GLMP, SIRT2, ZNF530, LRRC45, PNN, ITPKA, CDC42EP2, ZSCAN29, ACTR3B, PLEKHG4, KRI1, LANCL2, ARF5, CBX4, FAM8A1, TEX19, BLOC1S1, ITPR1, PATL1, UBXN1, MICAL2,
INO80C, ZFYVE21, BPNT1, GTPBP4, TMEM50A, SIRT7, SEPTIN10, USP16, AFF4, CUL7, MINDY4, CETN3, ARHGAP19, EPS8, MPHOSPH8, SF3B1, SNU13, TTC24, CASTOR3P, PXYLP1, TMEM250, MTIF3, RAD9A, PEX12, USP51,
INPP5D, POFUT2, EVI5, SPAG5, RHOT2, INO80D, KLHL7, DBNL, TBCCD1, ELOVL7, OBI1, KLHL26, NLGN1, LAPTM4B, CLBA1, YPEL5, ELOVL3, TRAF3IP3, RPL13A, JPH1, C6orf89, STAMBP, PPM1L, TMEM43, IRS1,
NFIX, TNFRSF21, CD9, CD47, TRAJ25, TICAM2, CATSPERD, IPO9, MIDN, ZNF213, WWTR1, ARMC6, MTA3, RIOX2, HIP1R, RBM42, TBCEL, DENR, MACROH2A1, NUDT5, POLD3, PET117, TATDN2, NDUFA10, RTEL1,
RASA4, TNIP1, LCK, BCDIN3D, DHX32, NOP10, ZNF16, GRK4, STK17B, BRAT1, RIDA, SRSF11, KDM5A, SLC46A3, FCRL6, NUP205, ANKAR, RTN4, TUBGCP5, ASDURF, AP5Z1, IP6K2, CERKL, SPOUT1, PEX5L,
SENP8, FANCD2, NMRAL1, CEP95, STIMATE-MUSTN1, OSCP1, PLSCR4, PCGF5, TMEM25, CXXC1, SNTA1, NBPF26, ABHD13, SLIRP-OT1, WDR62, MOGS, LPAR6, IGF1R, TUBB, COX16, ZBTB3, NEIL3, TSPAN7, KIF20A, STX7,
ERN1, DEXI, PDZD9, MTX2, XPA, UAP1, TZMP1, ANKRD49, ZNF449, PCNX3, TSPAN5, GRIPAP1, EBF3, TEFM, CILK1, CHKB, TRAJ42, PGBD4, ABCG4, COQ7, GDE1, ITGA1, ALG3, MIF, DDHD2,
MX2, TRAV8-6, ATP6V0E2, ZNF574, COASY, SOX1, TBC1D2B, GPI, PTMA, FXYD5, PVR, SERBP1, FILIP1L, RBM11, SERPINB9, TMX1, RSL24D1, ZNF607, NCLN, ALG10B, KIAA1614, MYLIP, NFIB, SMIM13, SLC23A2,
ADPRH, ATF7IP, ATL2, H1-0, LYRM1, GMIP, NKD1, SPTBN1, GNAI1, BCL3, CRNKL1, CYTH1, NSUN6, KLHL21, MT2A, MYB, COX6B1, TRMT1L, XPO7, PPFIA3, ADAM9, PHYH, ZNF266, SPHK2, PDS5B,
ZDHHC4, ABT1, RNASE11, APOBEC3D, HSPA5, RBM34, SERPINE2, SH2D2A, RFX8, LPCAT1, ZNF264, CENPW, PAX8, ZFP41, LMTK3, USP35, ASMTL, GK, ZNF44, OAZ3, RBFOX2, OGFOD1, DBT, CPEB4, ABCD3,
UBA52, LTV1, FAM86B1, FLNA, NRBP1, UBASH3A, KLHL22, NIN, CDC20B, FBXO36, MMADHC, RAB39A, PPP2R5D, EOGT, BNIP3L, LRP1, SNX13, CCDC3, ZNF430, SAMM50, RBM8A, TNRC6C, GPR162, TRAJ26, CACYBP,
ALG1, IRX5, ZNF511, TMEM179B, MPPED2, ZNF143, DHPS, MAPK8, HNRNPK, PACS2, CDC45, ARMCX4, PIGW, ESRP2, TRIM28, DNAJC19, BCL2L12, SIGLEC10, FUS, RILPL2, PANK3, ZNF501, LHPP, ZNF319, ZNF511-PRAP1,
ABCB8, GTF3C2, STAG1, EHBP1, CLTB, SIK3, FAM217B, TPRKB, FAM120C, GMNC, MRPS34, LLGL2, TMEM62, DDX25, HACL1, PDXP, DCTN2, NAA25, SLC9A8, CACNA2D4, UGCG, DNAJC21, VWA3B, GET1, PFN2,
ERVK3-1, FAM216A, ERC1, SUGP2, GRIN3B, RNF157, TSPAN33, DEPDC7, HMGN3, BEND4, DOP1A, WDR45, ALG12, SRSF5, GRB10, PAN3, OXSM, TRBC2, ZYX, RNF166, BLVRB, SLC25A19, NEDD4, GABPA, RHOBTB2,
ZMAT1, GNPNAT1, THAP9, TRMT5, DAP3, PMVK, PRIMPOL, EOMES, MEA1, TMEM97, SLC44A1, ACOT11, ARPC4, QTMAN, MYSM1, PDE6G, PDAP1, CLDN3, CENPO, LSM8, BTN2A1, GATC, ALKBH6, LANCL1, NREP,
ING2, SCNN1A, GATM, TSC22D3, TARS1, KLHL17, H1-10, CETN2, DLST, YJU2B, VKORC1, PAK6, FOXRED1, ODF2L, ZNRF2, PCDHGA11, HSBP1L1, EMC2, VWDE, LTBP1, SYS1-DBNDD2, PDLIM2, VPS54, CASP6, CHRAC1,
MPZL1, ARPC5, THAP4, FERRY3, PDE7A, FKBP5, DDX6, IFT81, FGD6, EIF3D, DOK4, TPH2, NUP93, RPS24, ANKRD63, CRYBG2, PATL2, USP8, DEK, MED13L, NR3C2, ZFPL1, IFT74, MCTP2, PPM1D,
AFTPH, NCOA5, TEKT2, SREBF2, C17orf113, ADGRG5, ELMOD3, HACD2, CD83, RELL2, PLCH1, PRSS27, AP3D1, ECHDC3, CCDC34, TIMMDC1, POLR2B, C4orf46, PMS1, ZNF699, PSMB6, RCC2, MAU2, VPS29, SERTAD3,
DERA, POLRMT, C17orf75, RNF26, ZDHHC15, TDP1, IFT27, MBTPS2, SEMA7A, DDX60L, ATXN2, FBXW11, TUBD1, STAM, GABARAP, MAP3K7, FAM110A, DBF4, DICER1, POU5F1, GPALPP1, GTPBP10, TEN1, NIPSNAP2, GGNBP2,
ARFGAP1, E2F5, COG1, SPCS1, TMEM38B, CCDC157, TMEM41B, KATNBL1, CDKL5, RBM12B, BUB1, ECE2, CISD3, MTERF2, PTGR1, COX10, CCNQ, CD37, GPHRB, FAXDC2, BARHL1, ME2, SCN5A, LAMA3, HOMEZ,
RPL30, GPT2, SMPD3, HDAC9, SEMA5B, ERLEC1, TRMT1, MTO1, GDF11, RNF139, BRF2, DSP, C3orf70, ZNF17, NOL9, HPCAL1, CALCOCO1, VHL, FBXO42, EIF1AX, RPS4X, SMARCAD1, ANKRD9, ATP1B2, POLA2,
PARP11, MARCHF6, SPATA2, ZNF682, PPP4R3B, MIX23, MAP3K5, C1orf74, USP2, TTLL11, FAM50A, ST8SIA6, NACC1, C5orf24, SEPTIN3, ELFN2, H2AC25, MAPK8IP3, NET1, GORASP1, ARL4C, SCAF11, TMEM141, SSH1, KLF7,
FCHO2, HERC3, RPLP0, ZNF322, SYN1, FTCDNL1, SNX30, SRSF9, B3GALT4, TLR7, FBXO41, TATDN1, NUP107, CHD1L, THAP5, ECI2, YTHDC2, OCRL, IMMP1L, BTG1, P2RX4, SRRM2, HARBI1, PPP1R14B, SOS2,
PPIF, ATM, IL17RA, ATP6V1G2-DDX39B, ANAPC11, MATN1, KIFC3, BARD1, LRRC40, TSPAN3, SLC2A12, TNNI2, INTS14, ZGRF1, CCDC150, MKNK2, RANGRF, RPS19BP1, NFE2L3, PRKDC, ZNF254, NRGN, TSPAN17, SUZ12, MME,
SMIM15, UNC13B, C1QBP, MFSD2B, SPATC1L, ZNF839, QKI, ITGB7, DMAC2L, BMAL1, ESD, HYCC1, AS3MT, ZNF507, MERTK, ZNF211, DMRTA2, HNRNPA3, ERLIN1, CNPY2, MAD2L1, EEF1D, HOXC10, TST, COQ10B,
MDH2, FAM218A, GPC1, POLR2I, SLF2, WDR26, TAFAZZIN, SBK1, ZNF749, CDC73, USP34, RNLS, XYLB, KIAA1191, PDE8B, TMEM143, RAB29, CYSRT1, NDFIP1, TINF2, SART1, HMGB2, THOC2, TRAP1, LIN7C,
MED24, SEMA3C, PCDHGB7, PQBP1, SLC4A1AP, NDOR1, HELLS, FAM111B, TLCD3B, POP5, SLC35G1, VAMP8, HIBADH, PHTF2, PRPS1, KIF3A, ACAD10, DPP10, USP43, ZDHHC1, MARK3, NDUFS8, GCLM, FHIP1A, GATD3B,
PRKAG2, CALM3, FCHSD2, AQP3, CTBP1, MYL5, JMJD8, HSP90B1, NPTN, TTF1, PPM1E, HMGCR, CAV1, ZNF85, TRGV2, MRPL32, GPR26, NTHL1, TWSG1, ELK1, USP12, N4BP2L1, STN1, COX5A, P3H1,
MLKL, PPA2, CFAP54, EZR, APBB1, NUSAP1, TCTN3, DEDD, MTMR14, SMARCB1, TPCN1, ZNF844, PSTK, RGS9, HM13, CA2, IZUMO4, ZEB2, OTULIN, SRGAP2, TRMT6, FAM167A, TRIP13, SERTAD2, ZFAND2A,
ELOVL2, CDK2AP2, UNG, PKP2, LINS1, MFF, OAS2, GINM1, ATXN7L1, SWAP70, GLIPR1L1, TSHR, ATL3, SLC27A5, WNT7A, NIPSNAP3A, ATP6V1C1, ACTR2, PRTFDC1, AZI2, PSIP1, MCF2L2, CT62, CEP135, SLFN12,
PDZD8, KYAT3, H1-4, PLD2, ALKBH7, C16orf46, MYG1, ZNF467, TFRC, NXPE3, ARHGAP12, ZNF549, SMAP1, TIMM17A, TMEM272, PPWD1, DCUN1D4, MPP2, CDK19, ZC3H6, AKAP7, ZDHHC5, BRPF1, ALOX5AP, PLD3,
MTSS1, IFI30, RPL23A, SLC50A1, MMRN1, ATP2B4, TCAF1, BRD4, C3orf80, VAPA, CUX1, NEGR1, NUTF2, LGALS2, PSMC3IP, GKAP1, TOM1, RAB3GAP2, TRIM61, NSG1, CNTNAP2, ENTPD2, GPR39, FOXF1, VPS13D,
WDR24, FIRRM, AKR1E2, OSM, FAAH2, RPP38, TEX264, AVPR1A, IFFO2, PRMT7, DSTN, EIF2B2, DCAF8, FGFBP2, DCTD, ENTPD7, STAT3, ZNF184, IQCE, ZFP82, NCBP2AS2, SERINC5, C3orf52, TBC1D2, ROM1,
SMAD3, ACVR2B, HDAC7, DNAAF6, CDKN2A, HCN3, NR2C1, INTS4, LHB, ZNF496, TXNL4A, NCKIPSD, HK2, KDM3A, ZFP62, FAM91A1, IGSF22, PIGV, ARID3A, PCF11, ECD, GAK, CNKSR3, DOP1B, SNAPC5,
ZSCAN5A, ZGPAT, ICMT, ENKD1, GTF2A1, SH3PXD2B, ZNF638, GDPD1, ISG20, AIRIM, SSU72, EDARADD, CRK, KIAA0753, MALSU1, LONP1, DDB1, PSME1, TPST1, AAMDC, GNPAT, PSME3, SLC35C1, SNX15, GTF2B,
ALDH3B2, HIPK2, SEC24D, DCTN4, ACVR1, C1orf53, ZNF160, MOB3C, TNS2, TMEM165, THOP1, IQGAP2, TSPYL1, FGF7, STK32B, PTPRU, SPINK9, ASF1B, MGAT4A, CEP76, PLEKHG2, POC5, KRABD5, CHMP4B, GPD1L,
SMAD6, FZD9, DENND5B, MRPL55, EEF1B2, CPOX, PLAA, CTSD, BIN1, CCDC117, TMEM185A, PMPCB, COMMD3, SSX2IP, NDUFAF6, PPM1J, IFIT2, RDM1, CENPE, TRBV28, DAB2IP, CXCR4, CDC50A, SLC33A2, TIMM29,
ETV1, AFMID, CDC34, ABCF3, KCNJ2, KPNA4, LNPK, LYSMD4, DHCR24, FEM1C, MAPKAP1, MED18, TMA7, AVEN, EARS2, ZPBP, DRC3, DNAL4, NR1H2, FBXL4, CREB3L2, FNTB, PPM1G, TCP11, FOXN4,
CHPF2, BIRC3, NCK2, EFR3A, FAHD2A, FAM78A, CAMK2N1, DNAJB1, ABCF1, PHF21A, PLXND1, ERO1A, SNX25, TBC1D22A, NFAT5, ZNF707, OGG1, LDAF1, NUDT19, AJUBA, FKBPL, KCNH6, APPBP2, LACC1, DENND3,
LNX2, SC5D, AK7, BBS7, SHBG, LSS, TARBP2, A1BG, ARHGAP40, ATF6B, IRF2BPL, CHD1, PREX1, NPC2, TMEM106A, DLX1, ZNF70, ZNF431, AASS, TJP3, TMEM121, TTC12, TRABD, FMNL1, TMT1A,
CUL9, EFHD2, NAA80, DDX41, ZNF546, OTUD3, TMEM255B, IL17D, WDR13, UBN1, WDR25, KCNJ5-AS1, SMIM20, OTOP2, TMEM39B, CDK10, LRRC47, YWHAB, EAF2, KIAA1671, DDX17, RSAD2, JAGN1, RRAD, ZNF703,
CEACAM1, COX4I1, DTNB, SEMA4B, MEMO1, NSMCE1, RESP18, TAF5L, GIGYF2, EIF2B4, SLC27A3, TMEM278, FTCD, SOWAHB, REEP4, PLAAT4, PSMB7, NEK2, RAPGEF6, H2AC21, TSGA10, UCK1, GPN1, AK8, TUT4,
ZNG1B, SERGEF, C12orf76, ST7, FRA10AC1, PAF1, ZKSCAN8, TTLL7, PRRG2, CDS1, SPTBN4, CAMLG, PPEF1, PPP1R36, NPR3, DESI2, PSENEN, ZNF317, SEZ6L2, MAPK7, CALHM6, SYNRG, TSKU, UBE2I, ATP5PB,
SDCBP, DIP2B, SLC26A11, TMSB15B, SBNO2, GPHN, BTN3A2, TPM2, SLC8A1, ZSWIM2, KLRG1, CHMP2A, EBF1, CACHD1, TPM3, EVI2B, GBA1, DIDO1, PPP3CC, CMTM4, TMEM132B, TMEM198, SQSTM1, CCDC59, NPPC,
G3BP2, ADAM19, SFMBT1, ONECUT2, BIN2, AIMP2, ZNF814, RAB7A, SCN8A, SIRT4, ZNF273, STK25, ADORA2A, RBM24, COL19A1, MFAP3L, MBP, GPATCH2, AK3, NMT1, BRI3BP, ARL6IP5, ST3GAL4, ABHD14B, TRAPPC6A,
DCK, ORMDL3, ZCCHC9, RTL5, NAA35, COXFA4L2, IFT38, MAP2K7, RAB3A, NUB1, SPIRE2, PPP1R8, ECH1, GALNT11, FHOD1, CHTOP, IFT25, ELF4, KCNJ4, SRP68, KIDINS220, YBEY, PSMB1, CBX5, SLC16A1,
LZTFL1, TUBA1A, KIF26B, GRIK5, PIAS3, SS18L2, IL2RB, UBQLN4, CIMIP5, IKZF5, ZNF570, CEBPZ, GSTA4, SNX17, UBAP1, TRIM27, SVIL, ACSM3, STAP1, NUBPL, ALDOA, EBAG9, GDF10, PIGO, ZNF471,
TMCO4, MORN5, NFE2L1, RRP1B, PSME3IP1, MRPL54, PLCB4, ARHGAP45, BCLAF1, KCNT2, RASGRP4, ITLN2, HECW2, HSDL1, GON7, MKS1, DKK2, PPP1CA, INTS5, PIK3C2A, LMO2, SNX21, ARMH3, ZNF736, CPSF4,
EHD2, SNX14, FRS3, ELOC, RPN1, ATP6V0C, TREX1, NRL, MIB2, MST1R, PRRC2A, FOSL1, DLX4, CRISPLD2, CD72, TSLIG1, FITM2, GOLGA4, HMHB1, DPM1, MALT1, TMEM183A, PLAGL2, SYPL2, NOTCH1,
NCKAP5L, SEC24B, LIMD2, VOPP1, MICALL1, GCNT2, BBLN, MRPL44, CERS5, MAPK11, ZSCAN25, YDJC, RBBP5, ACD, ZBTB21, FGD4, LAP3, CDC16, SLC25A28, USF2, MNX1, GNE, ZCCHC18, LRRC4, PABPC1L,
MIR9-1HG, TRIM22, TMEM115, UGT8, NGDN, ZNF326, NHEJ1, NDUFA3, TRAPPC6B, TMEM263, TRDV1, TGFBR1, NUDT16L1, FECH, NOL4L, PAM, LRRC27, TFAP4, ABHD12, MLYCD, CBFA2T2, SAMD4A, RMND5A, GMNN, BMP7,
IWS1, CTDNEP1, HAPSTR1, GDAP2, PAN2, ARID3C, SRI, ZNF564, MTHFSD, PRAG1, PI4KB, AP1G1, MRPL42, MCM3, RGCC, DBR1, PITPNM1, HROB, SNAP47, DPY19L4, NDUFS2, LHFPL4, LMO7, ADGRG6, XPO1,
TTC5, ADD3, NSDHL, ZCCHC14, DPF1, PPP1R15A, SH2D6, MT-ND1, ZBTB17, NUMB, HIRA, IRAK4, TTC8, VIPAS39, SPATA32, CYP2E1, SAP30BP, TNFRSF19, LCP2, IGSF11, FAM13A, JAG1, GANC, NAA20, NAPEPLD,
ZBTB10, INPP1, ADORA1, BLZF1, MPC1, PSME4, UBA5, ZNF432, SLCO5A1, NHLRC1, MSI2, PSMC6, TTC27, GOT1, FRMD4B, SNRPG, EVL, IST1, TLE2, MAGEE1, GPANK1, COLGALT1, YY1AP1, ATP1A1, FNBP1L,
AKAP8, STARD9, HAGH, MMAB, ZNF786, ARSD, TFE3, GFPT2, RBM47, METRN, SHTN1, ZNF548, CERS6, WASF1, HOOK2, SENP2, NAALAD2, IL20RA, MAGED1, PHF6, HPS3, RBAK-RBAKDN, MITD1, STK40, TAPT1,
NR1H3, SLC9D1, CCDC181, FKBP8, NUDT9, MRPS9, TRAFD1, STX1B, FBXL2, CSNK2A2, MAP3K10, RABGAP1L, SIL1, NR2C2, SLC30A10, CALR3, PLLP, ZNF547, SECTM1, ELK4, MTFR2, PARD6A, MT-ND6, SPOCK1, VRK2,
PIGP, CCDC127, DAPK2, CCDC88A, RCOR3, EDC4, WWP2, USH1G, TRIM13, CNTD1, ZNF490, PARVG, MYL6B, DDX50, MT-ND3, RBM5, EEPD1, GSE1, TCF25, NEDD9, CFAP299, TNKS, STYXL1, INPP5A
